Organism: Mus musculus
Source: Mouse Genome Informatics, Mammalian Phenotype annotations of single-gene genotypes

Genes whose perturbation gives this phenotype (10):
- Zfp423 (zinc finger protein 423): Zfp423<tm1Reed>/Zfp423<tm1Reed> PMID:17524391
- Enah (ENAH actin regulator): Enah<tm1Fbg>/Enah<tm1Fbg> PMID:10069337
- Marcks (myristoylated alanine rich protein kinase C substrate): Marcks<tm1Pjb>/Marcks<tm1Pjb> PMID:7862670
- Sox3 (SRY (sex determining region Y)-box 3): Sox3<tm1Rlb>/Sox3<tm1Rlb> PMID:14981518; Sox3<tm1Rlb>/Y PMID:14981518
- Nr2f1 (nuclear receptor subfamily 2, group F, member 1): Nr2f1<tm1Mist>/Nr2f1<tm1Mist> PMID:17021036
- Ndst1 (N-deacetylase/N-sulfotransferase (heparan glucosaminyl) 1): Ndst1<tm1.1Grob>/Ndst1<tm1.1Grob> PMID:16020517
- Nfix (nuclear factor I/X): Nfix<tm1.1Rmg>/Nfix<+> PMID:30503862
- Nfia (nuclear factor I/A): Nfia<tm1Rmg>/Nfia<tm1Rmg> PMID:12514217
- Fgf2 (fibroblast growth factor 2): Fgf2<tm1Zllr>/Fgf2<tm1Zllr> PMID:9687490
- Robo1 (roundabout guidance receptor 1): Robo1<tm1.1Ljr>/Robo1<tm1.1Ljr> PMID:16690755

Further genes annotated to more specific terms (18):
- Lhx5 (LIM homeobox protein 5)
- Prdm8 (PR domain containing 8)
- Itpr3 (inositol 1,4,5-triphosphate receptor 3)
- Hesx1 (homeobox gene expressed in ES cells)
- Map1b (microtubule-associated protein 1B)
- Cables1 (CDK5 and Abl enzyme substrate 1)
- Usp14 (ubiquitin specific peptidase 14)
- Ntn1 (netrin 1)
- Draxin (dorsal inhibitory axon guidance protein)
- Bhlhe22 (basic helix-loop-helix family, member e22)
- App (amyloid beta precursor protein)
- Dclk1 (doublecortin-like kinase 1)
- Dcc (DCC netrin 1 receptor)
- Gli3 (GLI-Kruppel family member GLI3)
- Arhgap35 (Rho GTPase activating protein 35)
- Shtn1 (shootin 1)
- Trim67 (tripartite motif-containing 67)
- Arx (aristaless related homeobox)

Phenotype: abnormal hippocampal commissure morphology
any structural anomaly of the triangular subcallosal plate of commissural fibers resulting from the converging of the right and left fornix bundles which exchange numerous fibers and which curve back in the contralateral fornix to end in the hippocampus of the opposite side
Identifier: MP:0008221
Synonyms: abnormal commissure fornicis; abnormal commissure hippocampi; abnormal commissure of fornix; abnormal delta fornicis; abnormal hippocampus commissure
Parent terms: is a abnormal dorsal telencephalic commissure morphology
Child terms with annotated genes: decreased hippocampal commissure size (8); absent hippocampal commissure (12)
